Organism: Homo sapiens
Source: Rat Genome Database disease ontology annotations
Evidence codes: ISO sequence orthology

Genes annotated directly (1):
- RUNX2 (RUNX family transcription factor 2): ISO PMID:36494653

Disease: Temporomandibular Ankylosis
Identifier: DOID:9009041
Synonyms: Ankylosis of the temporomandibular joint (TMJ)
Parent terms: is a ankylosis; is a Temporomandibular Joint Disorders
